Organism: Macaca mulatta
Source: Gene Ontology annotations
Aspect: biological process
Evidence codes: IEA electronic annotation; ISS sequence or structural similarity

Genes annotated directly (1):
- MLC1 (modulator of VRAC current 1): involved in, ISS

Genes annotated directly: involved in, IEA (7):
GPLD1, GPR155, LOC699486, LRP6, OSBPL7, PTCH1, SMO

GO term: cellular response to cholesterol
Any process that results in a change in state or activity of a cell (in terms of movement, secretion, enzyme production, gene expression, etc.) as a result of a cholesterol stimulus.
Identifier: GO:0071397
Parent terms: is a cellular response to sterol; is a response to cholesterol; is a cellular response to alcohol
